# morphogen

Organism: Homo sapiens
Source: Harmonizome dataset GeneRIF Biological Term Annotations
Set type: biological term
Association: gene-biological term associations from literature-supported statements describing functions of genes
Measurement: association by literature curation

Genes (8):
- CXCR4 (C-X-C motif chemokine receptor 4)
- MGP (matrix Gla protein)
- NFKB1 (nuclear factor kappa B subunit 1)
- NODAL (nodal growth differentiation factor)
- LEFTY1 (left-right determination factor 1)
- CXCL12 (C-X-C motif chemokine ligand 12)
- EDN1 (endothelin 1)
- LRP2 (LDL receptor related protein 2)
